# ZFP2 (ZFP2 zinc finger protein)

Organism: Homo sapiens
Source: ChEA3, Enrichr query co-occurrence library
Content: the 300 genes that most often appear with the factor in gene lists submitted for enrichment analysis

Co-occurring genes (299):
EGR1 NCOA3 CACNA1A FZD9 COLEC11 CXCL10 DLEC1 LRIG1 BHLHE40 PLPPR3 CELSR1 PTP4A3 PCDHB16 HOOK2 PXDN MRTFA SGK3 DDR2 HECA CADPS2 PDPK1 HHAT PCDHGA5 TINAGL1 HOOK1
DPYSL2 TXNIP LPAR1 FMO4 CADM1 SERPINB8 PIK3IP1 CCN2 EPAS1 SEMA6A AURKB CDKN1A CHD6 ABCA1 LGALS12 PGF PIGU ZBTB20 KLHL24 XK FOS MAFB ANK3 FANCA EFNB2
CHEK2 MTUS1 ID4 SOAT2 ATP8A1 HYAL1 FST SLC40A1 NR2F1 LGALSL PPP1R9A ID2 SESN1 SLC25A27 MLF2 TIMP3 POPDC1 CTDSP2 NPPC FLRT3 PBX1 NCALD VSIG2 PRNP BACH2
NR3C2 FADS1 CTSF ZEB2 ZFP37 EGR2 SOCS2 EPHX2 CBX7 ENPP5 EFNA2 RUNX1T1 ID3 FGFR1 NCAM1 NFIB MYO6 CXCL12 CCND1 SELENOP SATB1 DUSP12 SORCS2 PDK4 TRIB2
ARRDC3 THBS1 LIMCH1 NPRL3 SMIM29 ARL4C RGS2 SOX4 ABAT ANGPTL4 GDF15 CAVIN2 CITED2 SOX9 ZFP36L1 VCAN MPPED2 TRIM2 TSC22D3 NRCAM BMP4 PRKCSH NFIA TGFBR3 CCNG2
RORA DMD RCAN2 SOX6 PLAGL1 ALCAM ROBO1 MME KIT HMOX1 PIK3R1 FZD7 FOSB POLR1G IRS2 RHOB PHACTR1 ALDH5A1 RETREG1 ADAMTS1 VLDLR SULF1 GC ANK1 GSTA4
EGLN3 NR1D2 SHISA2 IL33 SEMA5A TNS1 MEST KLF15 DACH1 ENPP2 FBXO32 TGFB2 DHRS3 MEIS1 DTNA MEIS2 HEY1 TSPAN2 TRAF3 EMP1 ZFP90 GJA1 MAP2K6 TSC22D1 POLR2D
PKN1 SFRP1 GASK1B SEMA3C RASL11B NUPR1 LPL NDRG2 IFIT2 KLF12 RAPGEF4 DCLK1 CA2 PLPP3 CPAMD8 BTG2 NBEA GBP2 MN1 CERS4 C1D THRA RARB PDGFC REEP1
ZNF23 EBF1 TNFRSF19 PROS1 EPHA4 AIF1L ZNF467 GNG7 FRZB THRB PRUNE2 MXI1 CREBRF CIRBP PKIA NFIX PTPRK BCL11A B3GNT2 PLK2 PPP1R3C THBD ID1 GUCY1B1 AUTS2
ZMAT1 DDIT4 DUSP6 PELI2 ATF3 ARNT2 IGFBP3 F2R EPHA7 MAF SMARCA1 COL18A1 GNPDA1 YPEL2 TOB1 SSBP2 SEMA6D ZFP14 AMOTL2 SYNE1 NTRK2 ENC1 NID2 FKBP5 ETV5
GRB14 ZFHX4 CRABP2 S1PR1 PEG3 KLF2 CYRIA CYP1B1 SMARCA2 CAV1 SYTL2 FGFR2 SESN3 SGK1 ABCA5 RTN1 PDE4D FSTL1 ITM2C PROX1 LGR4 JUN ZFP30 KLHL13 PXMP2
NEO1 NR4A1 MAPT OSER1 SOX11 TNFSF10 MGST1 CDON H1-2 VEGFA GSN IKZF2 COL3A1 NNAT OLFML3 CCN1 GEM DCN MMD PRICKLE1 MAP1B SERPINF1 IGFBP4 DNPEP
